Organism: Homo sapiens
Source: Harmonizome
Statements describing functions of genes distilled from biomedical publications

albuterol: ADRB2, VASP
  A member of the class of phenylethanolamines that is 4-(2-amino-1-hydroxyethyl)-2-(hydroxymethyl)phenol having a tert-butyl group attached to the nirogen atom. It acts as a beta-adrenergic agonist used in the treatment of asthma and chronic obstructive pulmonary disease (COPD). (Chemical Entities of Biological Interest Ontology, CHEBI_2549)
gas2l2: GAS2L1, GAS2L2
  growth arrest-specific 2 like 2. The protein encoded by this gene appears to crosslink microtubules and microfilaments and may be part of the cytoskeleton. This gene is mainly expressed in skeletal muscle. [provided by RefSeq, Jul 2011] (NCBI Entrez Gene Database, 246176)
cp870893: CD40, TLR9
hepcidinferritin: FTH1, HAMP
cuisaepy2: MAPK1, TP53
cip1p21: CASP2, CDKN1A, TP53
vhlhifvegf: HIF1A, VEGFA, VHL
brcamutation: BRCA1, BRCA2, TP53
tfpiactivity: PROS1, TFPI
forodesine: BCL2L11, TP53, TP73
fut4: AKT1, FUT4, FUT6, FUT8, HSF1, SP1
  fucosyltransferase 4 (alpha (1,3) fucosyltransferase, myeloid-specific). The product of this gene transfers fucose to N-acetyllactosamine polysaccharides to generate fucosylated carbohydrate structures. It catalyzes the synthesis of the non-sialylated antigen, Lewis x (CD15). [provided by RefSeq, Jan 2009] (NCBI Entrez Gene Database, 2526)
npy5r: AGRP, HTR2A, NPY1R, NPY5R, SOCS3, STAT3
  neuropeptide Y receptor Y5.  (NCBI Entrez Gene Database, 4889)
xip: LAMTOR5, SERPINE2
postreplication: ATR, BRCA1, MSH6, GFUS, UBE2B
hete: FADS1, FADS2
  Any monohydroxylated icosanoid having four double bonds. (Chemical Entities of Biological Interest Ontology, CHEBI_36275)
d65: CYP2C19, CYP2E1
jeg: HSD17B1, INHBC
cub58: CUBN, CBLIF
il9r: IL4R, IL9R, TIMP1
  Combining with interleukin-9 and transmitting the signal from one side of the membrane to the other to initiate a change in cell activity. (Gene Ontology, GO_0004919)
ulbp3: KLRK1, RAET1E, ULBP1, ULBP2, ULBP3
  UL16 binding protein 3.  (NCBI Entrez Gene Database, 79465)
fem1a: FEM1A, FEM1B
  fem-1 homolog a (C. elegans).  (NCBI Entrez Gene Database, 55527)
tfpidependent: F3, PROC, TFPI
fviiicvwfag: F8, VWF
nid2: NID1, NID2
  nidogen 2 (osteonidogen). This gene encodes a member of the nidogen family of basement membrane proteins. This protein is a cell-adhesion protein that binds collagens I and IV and laminin and may be involved in maintaining the structure of the basement membrane.[provided by RefSeq, Jun 2010] (NCBI Entrez Gene Database, 22795)
ttc5: EP300, JUN, NR3C1, TP53, TTC5
  tetratricopeptide repeat domain 5.  (NCBI Entrez Gene Database, 91875)
ibmx: ANO1, DLK1, PDE8A, PDE9A
rps6kb1hif1alphaprotein: HIF1A, MIR128-2, PKM, RPS6KB1, SNAI1
megakaryocytespecific: FLI1, GATA1, GP6, SP1, THPO
prune2: PCA3, PRUNE2
  prune homolog 2 (Drosophila).  (NCBI Entrez Gene Database, 158471)
hexagonal: GOPC, RPL10, SYT5, TERT, TRIM5, VIP

Collection: GeneRIF Biological Term Annotations
